Organism: Mus musculus
Source: miEAA, GO Annotations indirect mature

microRNAs (50):
mmu-miR-31-5p, mmu-miR-1195, mmu-miR-34c-5p, mmu-miR-362-5p, mmu-miR-363-3p, mmu-miR-200a-3p, mmu-miR-466i-3p, mmu-miR-362-3p, mmu-miR-132-3p, mmu-miR-3089-5p, mmu-miR-17-5p, mmu-miR-27a-3p, mmu-miR-335-3p, mmu-miR-199b-3p, mmu-miR-466k, mmu-miR-145a-5p, mmu-miR-34b-5p, mmu-miR-23b-3p, mmu-miR-26a-5p, mmu-miR-340-5p, mmu-miR-495-3p, mmu-miR-466i-5p, mmu-let-7b-5p, mmu-miR-30e-5p, mmu-miR-181a-5p,
mmu-miR-503-5p, mmu-miR-466l-5p, mmu-miR-141-3p, mmu-miR-199a-5p, mmu-miR-329-3p, mmu-miR-106b-5p, mmu-miR-5135, mmu-miR-2136, mmu-miR-16-5p, mmu-miR-124-3p, mmu-miR-1a-3p, mmu-miR-709, mmu-miR-23a-3p, mmu-miR-324-3p, mmu-miR-466f-3p, mmu-miR-298-5p, mmu-miR-122-5p, mmu-miR-1199-5p, mmu-miR-20a-5p, mmu-miR-29b-1-5p, mmu-miR-301b-3p, mmu-miR-15a-5p, mmu-miR-1192, mmu-miR-466d-5p, mmu-miR-1894-5p

microRNA set: cardiac right ventricle morphogenesis (GO:0003215)
